Disease: Urination Disorders
Species: Homo sapiens
Database: Comparative Toxicogenomics Database
Identifier: MESH:D014555

Marker or mechanism genes (4):
- NOS1 (nitric oxide synthase 1): PMID 9142130
- NPPA (natriuretic peptide A): PMID 8318687
- TRPV4 (transient receptor potential cation channel subfamily V member 4): PMID 20956320
- TTPA (alpha tocopherol transfer protein): PMID 10896705
